# aldehyde metabolic process

Organism: Drosophila melanogaster
Source: Gene Ontology annotations
Aspect: biological process
Evidence codes: IBA biological aspect of ancestor; IEA electronic annotation; IMP mutant phenotype; ISS sequence or structural similarity

The chemical reactions and pathways involving aldehydes, any organic compound with the formula R-CH=O, as carried out by individual cells.

Genes annotated directly (3):
- AOX2 (Aldehyde oxidase 2): involved in, IMP PMID:24737760
- AOX4 (Aldehyde oxidase 4): involved in, ISS PMID:24737760
- Aldh-III (Aldehyde dehydrogenase type III): involved in, IEA; ISS; IBA

Further genes annotated to more specific terms (39):
tzn, CG31075, CrzR, CG11241, AOX3, Glo1, CG2070, CG15343, Gapdh1, ninaB, Pdxk, CG9010, Taldo, dj-1beta, CG31673, Rpi, CG30491, Gip, Adh, Gapdh2, Rdh1, CG31473, AOX1, CG2065, Tpi,
Fdh, CG4390, Ald1, sgll, Pdh, CG5103, DJ-1alpha, CG3842, Rpe, CG8036, Crz, Agxt, CG30495, Aldh

Identifier: GO:0006081
Synonyms: aldehyde metabolism; alkanal metabolic process; alkanal metabolism
Parent terms: is a metabolic process
Child terms with annotated genes: acetaldehyde metabolic process (5); methylglyoxal metabolic process (3); glyceraldehyde-3-phosphate metabolic process (10); retinal metabolic process (8); pyridoxal metabolic process (1); pyridoxal 5'-phosphate metabolic process (4); aldehyde biosynthetic process (5); aldehyde catabolic process (10); formaldehyde metabolic process (2); glyoxylate metabolic process (4); glyoxal metabolic process (2)
